Organism: Candidozyma auris
Source: Gene Ontology annotations
Aspect: cellular component
Evidence codes: IEA electronic annotation

Genes annotated directly: located in, IEA (21):
B9J08_000288, B9J08_000417, B9J08_000473, B9J08_000510, B9J08_000735, B9J08_000748, B9J08_000881, B9J08_002053, B9J08_002109, B9J08_002358, B9J08_002432, B9J08_002876, B9J08_004116, B9J08_004339, B9J08_004902, B9J08_005331, B9J08_005367, FKS1, RAS1, RHO1, XOG1

GO term: division septum
A cell septum which forms as part of the division site and functions in the compartmentalization of a cell into two daughter cells at division. A division septum spans a cell and does not allow exchange of organelles or cytoplasm between compartments.
Identifier: GO:0000935
Synonyms: complete septum
Parent terms: is a cell septum; part of cell division site
Child terms with annotated genes: primary cell septum (2)
